spondyloepiphyseal dysplasia Kondo-Fu type
Homo sapiens, Alliance of Genome Resources disease annotations

A spondyloepiphyseal dysplasia that has material basis in homozygous or compound heterozygous mutation in the MBTPS1 gene on chromosome 16q23.3-q24.1.

Identifier: DOID:0112283
Synonyms: MBTPS1-RELATED CONDITION; SEDKF; SED with elevated blood lysosomal enzymes
Parent terms: is a autosomal recessive disease; is a spondyloepiphyseal dysplasia
Evidence codes: IAGP association of genotype and phenotype

Associated genes (1):
- MBTPS1 (membrane bound transcription factor peptidase, site 1): implicated, IAGP
